negative regulation of high-density lipoprotein particle clearance
Mus musculus, Gene Ontology annotations

Any process that decreases the rate, frequency or extent of high-density lipoprotein particle clearance. High-density lipoprotein particle clearance is the process in which a high-density lipoprotein particle is removed from the blood via receptor-mediated endocytosis and its constituent parts degraded.

Identifier: GO:0010987
Parent terms: is a regulation of high-density lipoprotein particle clearance; is a negative regulation of lipoprotein particle clearance
Regulates: negatively regulates high-density lipoprotein particle clearance
Aspect: biological process
Evidence codes: IBA biological aspect of ancestor; ISO sequence orthology

Genes annotated directly (1):
- Apoc3 (apolipoprotein C-III): involved in, IBA; ISO
